Set: EGR1 (part 1 of 4)
Species: Homo sapiens
Database: Harmonizome dataset ENCODE Transcription Factor Targets
Description: early growth response 1. The protein encoded by this gene belongs to the EGR family of C2H2-type zinc-finger proteins. It is a nuclear protein and functions as a transcriptional regulator. The products of target genes it activates are required for differentitation and mitogenesis. Studies suggest this is a cancer suppressor gene. [provided by RefSeq, Dec 2014] (NCBI Entrez Gene Database, 1958)
Link: http://www.ncbi.nlm.nih.gov/gene/1958
Set type: transcription factor
Association: target gene-transcription factor associations by binding of transcription factor near transcription start site of gene
Measurement: transcription factor DNA-binding by ChIP-seq

Genes (10899):
CENPL, MED7, RELL2, CHKA, FOXN1, CALM3, EFS, CEACAM8, HMX3, BMP4, MIR4253, PRNP, CA8, SNORD60, LLGL2, CHAC1, JMJD6, SGPP2, LMO4, KCNA6, SCRIB, MAPK1, SIGIRR, EMX2, MIR181A2HG,
MX1, DRC4, H3C11, EFEMP2, RNPS1, OIP5-AS1, ESYT1, LOC100506023, MDK, OR52A1, RAB1A, MIR3154, BICC1, CD99L2, KIAA0930, KLHL8, PANX2, SLC30A1, PCNP, POLR3H, GGCX, RPGR, KLHL29, KCNG1, SHOC2,
SAMHD1, HAPSTR1, CBY1, SNORD58B, DENR, SPATA4, MRPL40, PDE7A, SCAND1, CKS1B, SHMT2, APIP, ADAM10, PRRT2, CDC23, EGR3, CACNA2D2, ISG15, EARS2, RBM14-RBM4, C3, EIF4E, ACSL3, CEP19, LOC100630918,
GOLGB1, SNU13, PTP4A1, EDRF1, STRADB, CENPB, ACAT2, GLI4, SF3B5, SERTAD4, DLX6, ORAI2, ABHD15, RNU11, ST6GALNAC4, HMGB2, NDUFA11, MAU2, TBKBP1, IFI27L2, RDH13, HMG20A, RPL35A, LOC440600, POU2F2,
RAP1B, SERINC3, SLC26A6, PIGN, CFAP299, SLC66A1LP, ACOT7, EIF2S2, CBLC, BRD8, THAP4, PRSS50, LNP1, LOC643201, MYRF, ARIH2OS, ABL2, MAPK3, ARHGEF40, HSP90AA1, FGD1, SPA17, SLTM, RHOT1, SSBP1,
FGD6, ERG, SEMA7A, MAML2, NDUFAF8, STX10, GADD45GIP1, PLBD2, GRIA2, HTATSF1, DCUN1D2, LHB, AK4, RNF103, GBX2, PDCD6IP, CASS4, STRN4, SNORD101, TRAPPC14, RITA1, MAP7, KLK10, CLYBL, KIF6,
CYP27B1, GET3, LYPLA2, ATG5, DDX41, PAPSS1, EXTL2, PPP1R14A, MRPS6, PLA2G12A, MAST1, TECPR2, NAGA, MIR760, FAF2, CCDC82, PSMB8, LIMK2, GTF3C2, CNN2, SCAF4, AOPEP, DNAJC11, SETBP1, RMRP,
RPS13, TAB1, BIK, DYDC1, ANKRD10, NOTCH3, ITGB3, AGK, DISP3, SFI1, RAB2B, PTRH1, BAZ2A, TARBP2, PPM1N, MAP3K21, RPAP2, E2F1, MTOR, RBM45, CRELD2, DNAJB8, CD82, DNAJC27, RGS9BP,
THEM6, MFAP2, SSC5D, FOSB, B4GALT7, STX18, MIR4750, ANO8, H4C9, AQP8, FAM41C, GAPDH, TEN1-CDK3, RHOC, SLC29A3, H2BC18, LATS2, GJC3, LOC389705, SULT1A2, GDE1, SNORA64, MCM6, RALY, OASL,
ST3GAL2, DGCR6L, BTBD10, SRRM4, APMAP, CPZ, OVOL2, CHGB, APOA1, DNAJC13, MAGI2, SCN4A, LOC100128682, KCNH8, TELO2, SNAP47, LMX1A, SMAD5-AS1, ORMDL1, DHRSX, PAG1, SPECC1, NLRC3, NFRKB, SGF29,
PRKCI, LGALS17A, PAPPA, KIRREL3-AS3, CHCHD3, KLHDC9, LINC01465, DNAH3, MAP1LC3B2, CCDC6, MFSD2B, PDGFRA, STX16-NPEPL1, CDKN2D, CKM, NAA10, DISC1, CADM3, LOXL1, CDV3, MTRF1, PDXDC1, ATG16L1, H1-0, THAP7,
CHMP5, CASP8AP2, FGFR2, LOC728752, LOXL2, MIR1539, CLPTM1L, STK10, MIR596, SEC62, HYCC2, GLCE, PER3, RESF1, SEC22B, CDC42EP2, INSM1, SLFN5, AFF4, GALNT5, SFXN5, RNF25, H1-4, EIF4G2, PDZD4,
AEBP2, SLF1, SEL1L3, TMEM250, MBNL1, ARFGEF1, RAP1GAP, SLC8A3, GCK, CBX3, GLTP, NDUFS6, DPP9, LRRC8A, GAS6, BRAP, PDLIM5, FAM13B, LOC100506990, IRGC, ANKRD13C-DT, JUN, FUT2, MTURN, PIAS3,
PEX11G, DHCR7, SOCS6, RPS15A, PPAT, CD300A, AGBL2, RPIA, CSNK1G2, SQOR, KCNT2, NIBAN3, HINT3, KLHL18, PRDM4, NT5DC2, LOC100505622, MRM3, DDX31, HRH3, CHMP7, LRRC49, CEP78, SLC43A2, NPAT,
NAV1, PRKCB, SNAP25, PDXK, FLT4, NAB1, CHKB-CPT1B, PCDHB9, MAP6D1, RWDD4, CMAS, OGG1, PPP2R5E, SLC1A1, SPANXA2-OT1, MICU1, PTENP1, SDHD, KLF4, SPOUT1, CALCA, KNSTRN, GPR50, HHAT, EN1,
ANKH, EPHB1, KLHDC10, FJX1, ZNF22-AS1, IAH1, CHMP4B, NEK5, PRKAR2A, GADD45A, MBLAC1, RPP38-DT, PGLS, RRN3P3, PARP2, FXYD5, EXOC4, ESRP1, JMJD8, SMARCE1, MAP4K3, ARHGAP36, RIOK1, SLC1A2, DDB2,
CDK8, PCF11, CAV1, FBXO41, EPOR, ALX4, CEP164, IQCC, FAM185A, MYH7B, SCARNA16, FAM180B, FBXO36, DPF2, HACD3, MCPH1, RCAN3AS, CNIH2, MRPL45P2, PCBP1-AS1, MKNK2, DGKD, LOC284080, ATP5MJ, ASPHD1,
FAM3A, PSMA3-AS1, SGSH, H2AX, FASTKD5, ANKRD50, KCTD7, MDC1, MORC2, CFAP58, ANKRD33B, ACTR6, PIP5K1C, LOC100506713, GPAT3, MPG, CNOT3, STEAP3, FZD9, OTP, NIPAL1, DMWD, MIR647, DENND2C, CPOX,
RYBP, ID2, TBCK, SNORD29, POMZP3, CD93, NRROS, SLC9A5, IQCE, P2RX1, COX16, IST1, AIG1, MND1, MIR1207, CD55, SELENOI, MRPL21, PHOSPHO1, SNAP91, ADRA1D, KLHDC3, TCF12, SPAG9, CCDC124,
RAB25, RMI1, MIAT, CTPS1, SLC67A2, QTMAN, RPS27A, ARV1, SNORD12C, ABI1, LOC285626, SPACA5, GNAI1, HECTD1, CAAP1, ANKRD16, SLC38A3, CTSW, NLN, CORO1A, C9orf163, POMK, STOM, INPPL1, MNAT1,
LOC648987, SPRED1, RELA, SERF2-C15ORF63, HSD17B6, RAB10, RNF4, CALR3, MAPK1IP1L, NKAPD1, MTFP1, B3GLCT, LRP12, FAM86FP, DAGLA, DNAAF8, FBF1, BRCA2, SCO2, DMKN, EXOSC8, PTH2, HSF2BP, C8orf33, PRKRIP1,
BSG, SSX2IP, CLGN, FMR1, KDM8, PRPF31, CCDC107, AFG2A, RNASE1, PRPH, STK3, RSF1, PSMC6, MRPL49, GMFG, SRD5A1, SEMA3B, FAAP100, LRRC57, SLAIN2, KCTD20, COG5, POLR2D, PRRX2, CIPC,
MAX, JUNB, RPL8, CD38, DZIP3, RASSF5, ITGB1, MAP4K1, CLCN3, PRPS1, HPF1, SYPL1, RINL, PSMF1, LOC100506472, FASTKD3, EPS15L1, CTCF, RRAS, GLS2, CCND3, NACAD, IQUB, CEBPD, MIR4692,
CYP1A1, NSUN6, G3BP2, SCAF11, LACTB2, LRRC4C, STAT1, REV3L, TBL1X, GIPC3, RTEL1, SMARCC1, PRXL2C, MYLK-AS1, SNX32, RRP12, MSX2, PDCD4, TDRD3, MYCBP, PDAP1, RLIG1, BOC, AP2B1, PIP5K1A,
LOC100131289, NDUFA10, ERMAP, MIR3187, TCOF1, PSMA6, RPA2, MRPS30, COX7A2, FCGRT, MMP15, STAR, CTNNBIP1, ATP6V1F, SLCO4C1, CCT6B, COLGALT1, NDUFV1, GART, FAM184A, MIR302A, HFE, LIG1, RRP7BP, MPDU1,
FAM117A, GRK5, CIMAP1D, SLC10A4, DHFR2, NRCAM, MIR124-3, RHOH, LINC00339, GJB3, TMEM132E-DT, GPS2, PKD2, SYNGR3, PPP5C, APOD, ISCA1, NDUFB1, MAFG, RBMS2, PRELID2, MIR1238, IPO13, AHDC1, B4GALT1,
BOK, NUDT13, OSM, OGFOD3, AEBP1, CFAP276, DPEP3, ABCD3, RBM12B, CIAPIN1, GPAA1, RABL6, GARIN5A, ERICH1, ARHGAP40, DDIT4, CCAR2, AMER2, CDYL2, MEST, SPEN, LOC148709, LYPLA1, CFAP92, KPNA5,
DUSP9, EIF2AK4, APOE, PCDHAC2, GTF3A, CCT6A3P, POLR1E, MLNR, HGFAC, DHX15, KBTBD13, MRTFA, SLC27A2, FN1, ATAD1, MRPL16, MSRB1, JAK3, DNAJC16, GBA1, SHC2, RING1, C1orf220, MRPS31, SYCN,
GPATCH2L, ASPNAT, GAP43, EIF4E2, ATOH7, LOC729970, CHP2, GNG2, CNTN4, SPATA2L, PTMS, FBXO27, PBRM1, ARRB2, GCN1, RNF175, SAMD10, DNAJC21, LOC440434, DCUN1D5, LOC100128164, LOC100272217, CEMIP, TEKT4P2, LRRC41,
IFT52, GPBP1, METTL17, PACSIN2, CAMK1, ICA1L, MIR4696, FAM193B, NUDT8, LYL1, ITGB3BP, LMNTD2, SETMAR, PTPN12, SGTB, ARHGEF11, INAFM1, LOC648691, ACTB, ABT1, SF3B1, NFE2L3, RHPN1, CDK5RAP2, PLD2,
NPB, NR2C1, CAMKK1, PCNX1, JPH3, FUNDC2, LMO2, BDNF-AS, ARHGEF18, ACSS1, MIR367, LCA5, ACBD6, EXOC3L1, MED29, ARHGEF3, DCAF17, EP400P1, DSEL, LTO1, CACNG3, CFAP184, POFUT4, ELL3, RHOG,
AGBL5, DLL1, CCDC136, DNMT3B, KTN1-AS1, MAFK, RTL10, MIR3684, RSL1D1, KIF21B, EXOC3L4, EFCAB11, KIF3A, PRR16, SIRT5, TBC1D2, SPOCK1, RPL39, ADPRM, PLD3, CDIN1, IRF9, NMRAL2P, ABR, RMND5B,
DPP8, SDK1, RAB8A, AIP, DAAM1, SLITRK5, PRDM15, GDF11, ALG13, ISL2, MRPL17, ENTREP2, POFUT3, SAMSN1, LOC100129046, GOLGA5, SND1, COL4A1, CCPG1, TGFBR2, NFYB, ECHS1, OXSM, SRGAP1, GLCCI1,
BLCAP, PHAX, RYR2, SRPK1, NRARP, PLAUR, HOXC6, SNX15, GNG7, FHL3, RAP1GDS1, LLGL1, DCAF8, BTBD3, IL10RB, SEC31A, KPNA3, PRCP, PRMT6, SUV39H2, SMAP2, MIR1914, SGTA, SNHG3, PPP2R5C,
ACO2, DPP3, AKIRIN1, HEXD, PRIM1, PEA15, H4C1, RYK, RNF122, CD99P1, PHLDB1, SP4, MBD4, PMF1-BGLAP, AGXT, LRFN4, SOX4, GBA1LP, CLIP1, DLEU7, SH3BGR, FBXL17, GNL3, CENPC, NSUN3,
CTNNA2, APLN, L3MBTL1, SLIRP, ARPC1B, DIPK1A, FAM110A, CARD11, SPSB2, ADSS2, LMBR1, GGPS1, LRRC71, IL13RA1, PIK3AP1, ARAP3, SNORD105, KLHL35, DNM1L, PABIR1, RPS20, PIGM, PDS5B, MTERF4, MEMO1,
STUM, ALDH5A1, FA2H, PKDCC, RCOR1, LOXL4, ONECUT3, PHOSPHO2-KLHL23, NAT10, RALB, RALGAPB, SLC25A15, GALNT7, HECA, OPCML, ADO, SEPTIN2, CERCAM, ASIC3, ANKHD1, SCAMP4, PLSCR3, CDCA2, KLHL11, CIRSR,
ADISSP, SBK1, PIGT, ABCA3, MIEN1, RPS27, DNM1, LOC407835, FOXB2, FAM221A, PERP, SLC35B4, NDRG1, FBXL8, RAB4B, DIAPH2, SLC6A17, SNRPA1, LRRC61, EFCAB7, CD72, CHRNB4, EFNB3, LYRM1, PPP4R2,
LINC00273, SH3YL1, SUPT3H, ST7-AS1, MZF1, OSR2, SLC45A3, FAM20B, ERCC1, FCHSD1, SKOR1, REX1BD, ADHFE1, ADPRS, SPTBN2, CSNK1A1, H4C11, GSTK1, NIBAN2, IRAK4, ELOA, MIR3613, SOCS4, C5AR2, ANXA3,
CRK, RASIP1, DOCK4, PPIF, ELOF1, HINT2, ALG5, PML, NUCB2, EPS8L2, ECSIT, BTF3L4, MAP2K4, RHBDD3, FAM162A, MIR718, MIRLET7I, CCDC171, GMPS, SPACA9, PDSS2, SERPINB9, NOTCH1, REXO1, GTPBP2,
ACOXL, RPPH1, ING3, SLC12A5, NMRAL1, MIR378D2, POLR2L, HEBP2, C1QL4, RND1, TGFA, SLC12A2, H3C8, MAL2, GPX1, BCL7C, MIR3928, NMI, IGDCC4, SEPTIN7P9, PTGIS, POU6F1, CETN2, CCNB1, ANO9,
SUSD4, SRSF12, MIR4523, GPD1, RAVER1, MACROD2, CARNMT1, MARCKS, FLJ16779, MIR933, HAUS3, IRF5, LEMD3, P2RY11, PEX14, BCL2L2, BRICD5, PEAR1, SLC38A2, HIPK2, CIB1, HMGN2, FOS, LOC100289495, CHERP,
BAIAP2, APBB2, IRF2BPL, LMF1, SDSL, ADAMTS9-AS2, LOC441666, PMM1, CALCOCO2, ACSF3, IFT140, BRSK2, POLDIP3, FCER2, H1-2, THBS3, RCHY1, C1QTNF12, LPP, EPHB2, ATP6V0A2, LOC154449, SLC30A5, FBXO43, KIF14,
DOCK6, SPPL3, GAPVD1, NACC1, TCN2, HNRNPA3, ING4, TFE3, AR, SURF4, RAP2B, ARF3, GFI1, POLH, RNF41, POLR2I, IRF2, TEX261, FBXO38, SF1, TGFBI, PURA, SNORD28, LY6E, CFAP141,
SAFB2, RFWD3, GSTM2, MMS22L, NEK4, FAXC, KANK2, CEP192, FAM86B2, HOMER2, NDUFB5, GABPB1-IT1, MIR4462, LONP2, LOC100129361, NT5M, REPS2, IKZF2, TAPBPL, CPLX2, CCDC180, PIGG, SMYD4, PRR35, CRYZL1,
CLPTM1, KCTD16, RHEB, SLC27A4, NUDT22, ARHGAP12, ACTN3, MRPL58, PSMD4, NUDT11, ATP5ME, SH3RF1, H2AZ2, APOBEC3F, PKN3, NRBP1, PAFAH1B2, LAMTOR5, NRM, PATJ, RIGI, GOSR1, SUZ12P1, PDGFRB, PANK4,
MADD, SLC34A3, APOLD1, DSTNP2, SAP30, RBM43, RCC2, NCOA2, PIP4K2A, TGFBR1, HSPA4L, CCDC85C, PRSS3, MORF4L1, TFR2, MOCS1, HSPB3, PAH, IRS4, MEGF11, PSIP1, KITLG, NEK6, COL19A1, GOLGA8A,
DCAF4, LIX1L, GPD1L, PTK2B, RAB15, RFXANK, INO80, B4GALNT3, ATP5F1D, DSCR9, REEP5, CSF3R, QSOX1, TCF21, FASLG, MGA, NR6A1, RPRM, ENOPH1, KATNBL1, RGS9, CYTH2, FCHO2, FZD8, METTL5,
KIF11, SLC1A4, ATP7A, GABARAP, FCGR2A, DYNC1LI2, CNBP, EPS15, HIKESHI, NUP35, EHD3, HMGN5, PLXDC1, SLC38A5, FAM3B, FARS2, LCN15, PGP, SAP30L, SNX5, IPPK, FAM168A, MIR1204, CCDC120, MDM4,
ETV5, SNRNP70, LOC646626, RTKN2, RNF31, CXCR4, CWC27, DGKQ, GPR160, BHLHE23, PMS1, SEPHS2, EXPH5, SLC18B1, KMT5C, INTS1, MAPK13, SMARCD3, NRIP2, SLC52A2, MIR10A, DPY19L3, MOCS3, DISP2, BTK,
CETN1, AP5Z1, MAP3K9, MIR3610, DEPDC5, CASP3, PI4KA, COX7C, PABIR2, DDX11L2, TCTN1, BRD7, RPL12, PPP1R9B, TAF4, RERE, PDLIM4, CCT5, NAA50, RASAL1, CSAD, PCBD2, THOC1, RSPH6A, ATP6V1E1,
LONP1, LINC01555, NKX2-6, SMDT1, SPSB3, NCOA4, TAMM41, MYO9A, SPHK1, ZFTRAF1, LRRC38, MAPK12, ALDH16A1, GLYR1, SPAG5-AS1, RALGDS, PSMA2, GLB1, CRB2, ALKBH4, GPR68, SLC12A7, PRDX6, STXBP4, RTTN,
RPS12, RANBP17, ATP6V0D1, MICU3, KANSL3, IMPDH2, SLC22A17, DLK2, KLC4, TANGO6, SDC2, FIBP, FIS1, PPP2R1A, KNOP1, MIR4707, CCDC85A, HPD, LIF, DYNLT2, SHISA3, SLC25A40, SNORD25, ITSN1, DNASE1L3,
LINC00092, ASH2L, GPR37, ENPP7, AMDHD1, NSUN4, TBC1D22B, GFRA1, ABCC1, MEF2A, CHST4, NSA2, MIR3124, RB1CC1, SLFN13, GEMIN8P4, TCTN3, CCDC61, CEP152, RHBDD2, AGA, KIF3B, EED, NOSIP, RPL10,
CRIP3, NICN1, NDUFB2, ERO1B, RAD23B, PLCL2, RP9, HAGHL, ME1, PPP1R13B, RBM18, GABARAPL2, DENND6B, COX6A2, ERCC6L, SLC9A2, ESF1, KIF27, ENAH, INTS6L, PEAK3, HAUS8, SRFBP1, SMCHD1, LINC00163,
APOC1, MTA3, PIGC, RAB39A, MRPL46, CSTPP1, ATL3, EVA1B, NR2C2AP, ARSB, SNORD31, HNRNPA1P10, LOC645166, DELE1, GLRX5, ARHGAP4, ADAMTS4, ETFDH, BRWD1-AS1, GH1, STMN3, FAM53A, PRRX1, ASB7, PCCA,
CHST8, NACC2, HNRNPH3, ANAPC7, RANBP1, CNGB3, PAICS, LHFPL6, APOBEC3C, MGST1, TEX38, SCAMP5, RDM1, GAN, SEPT5-GP1BB, NME2, SYT7, PNPLA2, PLXNB3, IMPACT, RPL37, RNF149, NRXN2, HS1BP3, RPL32,
PIGZ, B4GALT6, ANKRD20A11P, MYADML, METTL15, FKBP8, LINC02897, ACVR1, LIPA, DRC1, NRDC, MYO1C, CENPH, SUN2, PCSK2, ATP8B2, LAMTOR1, HMGN1, MRPL47, HNRNPK, GSAP, LFNG, LOC643770, PPP1R3F, REXO2,
RPS19BP1, COPS6, GDF9, LOC100134368, NEIL3, ITIH2, SLC25A21, LHFPL5, MIR17HG, FAM120B, CNTROB, MIR4281, EHD1, SEC13, PTTG1, MIR3913-2, RMC1, MRPS7, CD83, CTNS, RAB40B, FBXL16, FAM120AOS, KATNA1, SRF,
AP1G1, SRBD1, EPHB6, GLT8D1, SP110, COG4, PRPF3, MTA2, RBKS, MIR181D, MRPL34, CDC26, PRUNE2, C6orf89, MBOAT7, GNPDA1, FAM24B-CUZD1, FRZB, DDA1, PLGRKT, PIN4, SAXO6, LIM2, PPP1R35, PLCXD2,
SLC25A53, CMKLR1, THG1L, SNORD124, ILF2, MIR3618, ACOX1, IZUMO4, LDLR, H2BC7, HECTD4, PRKAA2, SPRY1, BCL10, TARBP1, MAGEA4, GUSBP11, IMP4, AQP7, CCR7, RSBN1, SYNE4, CTNNAL1, BCAT2, IKZF1,
NUP98, HEXA-AS1, PIH1D1, LOC100287036, C19orf53, DPH7, PTRHD1, PTGER4, CARHSP1, PLCB3, AXL, MMP28, TAGLN, DLG5, KIF21A, KARS1, MYRF-AS1, PPP2R5A, NR4A2, WASHC2A, MMP2, ANKRD54, ECI2, FRS2, IL10RA,
DHX29, ERF, SNORA17B, MICAL3, RDH11, PLXNB2, AP1S1, LMBR1L, SSPOP, MRNIP, CAV2, H2BC5, ILDR1, PHC1, BTBD19, EOGT, RPL36A-HNRNPH2, MLF2, SPHK2, ALOX12, SLC25A6, COMMD5, LEF1, CDC37, ECI1,
MLH1, KDM3B, SPINT2, HTR3C, ERGIC1, DFFA, MPZL1, LPL, FERD3L, SNORA57, RPS6KL1, NCSTN, MYH9, NT5C, CD164, CLCF1, CHST12, NEUROD2, SNORA7A, TADA1, ARFGAP1, PSMB7, HYAL2, PPARA, SYT14,
BRINP3, RPUSD1, RAB26, LOC440028, PEPD, SMAD2, RHNO1, NUDCD2, SFMBT1, RRM2, PRMT2, AP4E1, CDC6, AK3, MED14, PSD3, MFSD8, AVEN, PPAN, JRK, KDM5C, POGLUT3, RPS2, PTCD3, UTP25,
MFN1, SNORD45C, HTR5A, DNAJC18, MIR4710, FIG4, POU6F2, ENKUR, LHX2, ITGB8, SLC49A3, ANKRD31, MAMLD1, PTPRN, GAGE7, ECH1, ATF7IP, APOA4, CAVIN1, AKR1A1, FBLN1, OTUD4, DYNLT2B, SPATA24, MIEF1,
BUD31, CEP135, SEPTIN10, SELENOO, NTF4, SLC25A13, MORC1, HSPA9, BRF2, ODC1, SYT15, MIR139, IBA57, CASD1, SP140, SHISA7, PIH1D2, MAGI3, CPEB3, MED9, SERPINB8, RADIL, SNORD52, GCFC2, HILPDA,
GPR153, EOLA1, LETM2, ATL1, MRPL3, LAMP1, GABRD, ATP6V1A, OAT, PRSS8, MXRA8, MYL12A, EFL1, CUEDC1, KPNA1, CRKL, PER1, LCMT2, GJD3, DNAI1, MIR4777, PPM1F, GATC, HEXB, ICMT,
NCAPD2, OGDHL, RAB11FIP1, STAM2, ARHGEF25, CASC15, SLC35E2B, MCCC2, SH3GLB2, LHX3, TBX21, EID2, STYX, PTCH2, RASGEF1B, DEPDC1B, SLC39A10, RASL11A, SLC25A42, KCNK13, LRRIQ3, HSPA2, GSTA4, MED17, CCL15,
ACAD9, CCNE1, MICAL2, CRYBG1, GUSBP4, RNFT2, SETD5, KIF23, NBR2, GDF10, SEL1L, RBFOX2, DVL3, LINC00240, RNF126, RICTOR, HSPB1, CSF1, CFAP36, ARRB1, EIF3D, SH3KBP1, ANKRD36, SLC7A2, H1-1,
RUVBL1, PRR19, RAB5B, RBBP8NL, PCDHGA11, RBPJ, SETD1B, SPAG17, KLF6, GDPD1, BANP, FANCI, MED28, STARD3, RHPN1-AS1, PIGW, HIP1R, KANSL1L, MIR1469, FNIP2, ATOSA, KLHDC8A, YJU2, DNAJC10, LINC00221,
NFAT5, GSPT2, MRPL54, THUMPD3, MRPL32, MYEF2, PARP3, PRKCD, AHCTF1, MTTP, LOC100130093, DCANP1, FUOM, PPP6C, MAP3K14, IKZF3, SNORD4B, LEPR, RAB24, GEMIN5, BEND4, TADA2A, MINDY2, AFF3, CAHM,
METTL25B, PDGFD, ARPP19, EPN2, CALM2, EEF2, PHF5A, SETD4, SLC11A2, ARL15, ASF1A, PAAF1, NIPSNAP1, KCNA1, SCG5, MAT2A, HCCS, ABCB8, BNIP3L, LAP3, KIF3C, RNF213, ITPRIPL1, KCNK4, CDKN2C,
PPP1R8, MEX3B, MKRN2, COL4A2, EBF1, NRG4, APC2, DES, MBOAT1, VCF2, TRMO, STIL, RAET1E, HTR7, RGL2, H2AC20, ANKRD39, PGAP3, B2M, MIR124-1, CDC14A, PGD, POLG2, CRYM, CCDC186,
ARMC9, LOC100288842, MRPS18A, MIR4472-2, PITPNA, UTP4, SINHCAF, IDS, INSIG1, SLC35G2, CDK4, ITIH5, HAGH, JAZF1, F2RL3, RFESD, H2AC2P, NELFB, NR2E1, CDC42BPG, LDB1, MYORG, GALNT18, TGFBRAP1, PNMA8B,
FASTKD4, SLC16A10, CACNA2D3, MEPE, ENSA, LOC100499489, STEAP1B, OTUB2, SLC25A45, SCAND2P, SPR, DERL2, LAX1, BIRC5, MIR4706, ARHGAP26, GORASP1, NDUFS3, GATM, HPN, CYB561A3, PDRG1, AHSA1, KIAA1191, SSTR3,
CCDC106, LRRC75A, ACAD11, B3GNT4, JPT1, ATP6V0A1, THAP7-AS1, TBC1D20, NUDT2, PSME1, CAMK4, PFDN1, GORAB, RORB, LOC284023, GOT2, MRPL1, LOC286190, CLTB, RANBP2, SEPTIN11, SDCCAG8, CNIH4, SERPINH1, HSPH1,
HSPD1, RFC1, LAGE3, EIF2B2, CASP8, BCL11B, RBM34, EPN1, SLC26A2, EXTL3, SLC30A7, P2RY1, SLC35E2A, ACD, C2CD2L, CEP350, SLC5A11, SF3A2, PINX1, CCNL2, TAB3, EIF4A2, ANKRD35, EOLA2, ARID1B,
RNF8, PAK4, SELENOF, TENT5B, EHF, KIF13A, CSPG4, TCFL5, DGKZ, RSU1, GLI3, FBXO25, MDP1, NUDCD3, MIR4500HG, G3BP1, PROKR2, ST3GAL5, CARMIL1, PGBD1, DCLRE1B, BRPF3, ADORA2B, EXOSC4, MBTD1,
TENT2, CLTC, KRI1, SOX1, REL, CASR, LOC100506746, LRP11, GPR4, PRKACA, RUNDC1, EIF2S3, ASH1L, NUP93, METTL22, ADGRL2, PAQR3, NEBL, MC5R, NXPE3, LGALS8-AS1, TSLIG3C, ERCC8, MOV10L1, DHPS,
MIR193B, CCDC116, NEDD9, SYT10, TARS1, EIF3K, H4C8, PCYT2, LILRA6, FPGS, KIF5A, POP1, PYCR1, NPAS2, APOBEC3H, RLF, HBA2, ABCF2, PBK, LYAR, FANK1, NLRX1, BAGE4, DLEU1, PMM2,
CREM, MED23, FGF19, STAT5B, RACGAP1, HECTD3, S100B, FOXO3, ATP12A, DHRS11, MTARC1, IFI35, ARHGDIA, NRBF2, PCDHB8, ARHGEF10, TENT4A, PPP1R2, SLMAP, CFAP69, PYCR2, OBI1, CFAP119, ARMCX3, ARID5A,
IPO4, C21orf58, MIR4740, FGF18, OSMR, NBN, RNF125, ABHD11, ILRUN, FGFBP3, C4orf33, STX2, CDC73, ATP1A1, ING2, NDUFA2, NUDT17, ARMC2, BPIFB3, RBBP8, PRKCQ, MTPN, NOL12, LDHA, NLGN3,
CUX1, OR4C46, PGLYRP1, OLFM2, KRT10, CASKIN2, PALB2, FOXD1, MIR1286, SMURF1, MICALL1, GTF2H3, LARS1, BAZ1B, RMI2, C22orf31, CDC42SE2, POM121, SHC1, MAOA, MTG1, CD46, KIAA0040, CCSER2, PREP,
SLC7A6, BOK-AS1, CD3D, CCDC86, RAC3, DPM1, SLC75A1, SRPRA, CCDC68, SIK3, LSR, PPOX, LOC220729, NFKB2, NPHS1, THAP12, PREX1, METTL4, HNRNPAB, PRKDC, DTL, ST6GAL1, MRGPRE, OAZ2, HMCES,
CEACAM5, CLC, PYGO1, AZI2, MIR365A, FANCM, RNF6, POLR2A, KCNAB3, ZNF473CR, FMO5, AIDA, SPIDR, SNORA56, SLC30A9, SH3BP5L, GNAO1, RIOK2, ACY1, BLZF1, TBC1D22A, PRDM11, NECAB3, FDX2, LOC150776,
SNX27, SGCE, ABHD2, SCYL3, ADAMTS12, ITGAL, PSMD13, INHA, AFG2B, RAC2, RARA, KCNS3, GTPBP10, PIK3C3, NOC2L, CHFR, MSN, TESPA1, MBD5, SH3BGRL, ACTN1, RTL8C, NDRG4, LRRN1, SMAD7,
MTA1, HNRNPH2, RAPH1, DEDD2, ANXA6, CCNJ, PIAS1, ERAL1, NOD2, EMILIN2, PRAME, PPP1R3G, C8orf82, RETREG2, SYT1, SHOX2, MCUR1, FBXO46, SYT2, FASTKD1, CXCL16, HIF1AN, SLC39A8, LTV1, ATMIN,
OTUD7B, PPP1R3E, CTSB, PFKFB2, FAM171A2, INSR, ARG2, PEX3, EXOC5, DAPK2, COG2, GFM1, DSC2, KIF13B, MAPK6, CFAP97, RAI1, IL1RN, BFSP1, ADGRA3, NFU1, ABCA2, ESYT2, PRR14L, AMMECR1L,
CNNM3, IKBIP, CALML4, CCDC15, KLHL9, ARNT, PIK3CD-AS1, GCAT, CDC27, APEX2, CHDH, LINGO1, DTX2, ADAM23, ACOT11, RFX1, CFL2, CDC34, PPP1R12A, LMNA, LORICRIN, ACTN2, EIF4ENIF1, C15orf40, KISS1R,
KCNMB4, CCNDBP1, RBM27, JPH1, CUTA, MAN2A2, CBL, RNF44, TICAM1, MOSPD2, ARID1A, ELAVL3, STMP1, KIFC3, SDHAF2, SLC35H1, CEP131, AP3D1, DMRTC2, GEMIN2, ATG12, RNF130, FZD5, SMYD2, LCA5L,
PSMA8, KLHL42, MTMR9LP, CDHR4, LRRC32, HOTTIP, DR1, ENDOV, BAGE2, DDX27, SYNDIG1, CARINH, GON4L, FCRLB, BCL7B, NFKBIE, GDPGP1, NCS1, GPRC5A, PPP2R2A, MIR34B, EAF2, SLC38A8, EEF1A1, SLC43A1,
SH3GLB1, MIR203A, SNORA14B, GDF15, STAMBP, NDFIP1, DSCAM, GPRIN1, SRSF2, MAP7D2, CRCT1, DUSP23, ARHGAP11B, INTS6, CSE1L, PELP1, SLC25A35, MIR4453HG, SLC25A43, MYF6, SNORD88A, BAK1, TFAP4, SAMD13, MIR3199-2,
ARB2A, CHMP1B, LHFPL4, JAG1, KCNS2, CREBL2, GTPBP8, EML5, CUL7, ARMC7, HGSNAT, SQSTM1, MYBL1, SON, LRRC26, PSAP, CHIC2, CRACDL, CD74, FADS1, ARPC2, NFIX, AAMDC, PIGP, TCEANC2,
SNX10, FAIM, MAFB, ORMDL3, HEXA, CYSRT1, MAN1A1, HNRNPA0, CNOT6L, C1GALT1, CLK2, SRR, PEX1, AP1S2, SRSF7, ANKFY1, ACER1, EDC3, PRKAB2, SAV1, MMP17, C16orf95, RASSF8, BAGE, DUSP1,
LAMP2, PGBD2, RANBP3, LRCH4, GAB1, LOC284648, NOS3, MIR1250, PSTK, CACTIN-AS1, CCNI, GON7, PAXBP1, ICAM4, S1PR2, COL18A1, HMGCR, LINC00467, PHYHD1, CCDC138, GABRQ, PPFIA3, MOB2, R3HDM1, STRA13,
NOP14-AS1, EPB42, MIDN, COPZ1, PPP3R1, NAXD, SUPV3L1, CD58, MAGEF1, C12orf75, MIR3652, RAB20, RAD9A, POLR1D, ARFRP1, SPTSSA, PTK7, RTF2, FRMD6-AS1, TBP, EMC4, CDK2AP1, CD9, FRG1, ADCY8,
THOP1, CTU2, CIZ1, PRXL2B, TBX15, NFE2L2, LOC100128239, TET1, NECTIN2, CABP4, ARHGAP11A, PC, KDELR2, MBD6, CR1L, CEP55, KRT3, GTF2F2, RARS1, KCNK5, SNORD42A, CREB3L1, NKAP, KLK8, MITF,
HTRA2, SOCS7, PITPNM3, CCDC159, GLI1, RBM48, CLDN9, RAD21-AS1, COMMD9, SLC25A1, BASP1, KMT2D, PPP1R27, MICOS10-NBL1, C1orf50, SYNGR1, PTCD2, POU3F3, DOK7, LOC100133315, AAGAB, ARID5B, HMGA2, CERS5, ANKS1B,
KSR2, ABLIM2, SMIM29, MAPKAP1, SNORA3A, HSPBP1, CYP20A1, AGTPBP1, NTPCR, GATA3, DSTYK, MIR4638, PRTFDC1, ATP5PO, CFAP298, RCBTB1, PXK, DCAF5, PARVA, CNST, APC, CDAN1, COL24A1, ADIRF, DNASE2,
PNKP, CMBL, GPC1, RFX3, STT3A, KPNB1, NAP1L5, CLDN3, PRADC1, PLEKHG1, SLC10A3, PSORS1C2, IFNAR2, BTBD9, NUBP2, CCL3, PDE4A, PAXBP1-AS1, RAB4B-EGLN2, INO80D, MED12L, BLMH, STK4, SMIM20, CWC25,
RBM7, MINK1, PIERCE1, SLC9A7, PJVK, MIR4651, LOC400927, IQGAP2, LOC100505478, ACTG1, FOXA2, SLC27A1, MGST3, HOXB7, SNAP29, AFDN-DT, STK36, ACADSB, EMID1, HLA-L, ATAD2B, FOXL2NB, LINC03033, PRRG1, RPL26L1,
CLSPN, ELF4, PIGU, GPAM, GNG5, FAM234B, DARS2, DNAJB9, SLC25A5-AS1, SENP5, BTD, MPZL3, NPW, SHD, PLAGL1, SHE, ANKRD49, RTL6, C5orf63, NUDT4, CTC1, PRPF18, SMS, PITRM1, S100A11,
RNF166, BAG1, LRIF1, AQP3, EBP, HPS5, CMIP, DMAC2L, RGP1, SPDL1, PLAAT1, COPA, CSNK1D, CIAO1, BLVRB, GID4, HSCB, PPDPF, HR, DAG1, ARL8B, RAB12, METRN, SSTR2, RPP40,
COPS2, EIF4H, TBX1, TAF4B, AMFR, NEK1, FMN2, AGBL3, CCDC59, MSH4, AGMAT, NUP58, POU2AF3, DIRC1, PPP4R3B, PURG, PURB, KCTD10, SYS1, ANKRD13A, H3-3A, CPSF6, SLC26A11, CHD9, SARDH,
LGALS2, NCBP1, HNRNPA2B1, DEXI, ETFA, ASIC4, MOB3A, CTSV, RIPOR2, SLFN12L, SPIRE1, CCNO, NCOA5, NPHP1, FBLL1, ACSL4, PIGX, EPHA4, ACBD5, PIP5K1B, AMPH, NIP7, BCAM, WASHC4, MYPOP,
IGFBP7, STARD4, AMN1, NHLRC3, SLC29A2, BMAL2, MAGEA1, FLJ44511, NIF3L1, STIP1, EFCAB6, CADM1, CST3, ATP11A, GRPEL2, ST7-OT4, CCDC88C, ELOB, ELK4, SPN, RAN, CD59, RTL5, PPIA, MAPT,
MARCHF7, MIR4479, CDKN1B, STIM1, ERN1, LINC00336, RPL36, RILPL2, SNHG32, ADGRL1, CTSH, AASDHPPT, MTMR6, PAM16, DPCD, RHPN2, KIAA0513, KAT5, CPNE7, FAM216A, DHX33, MAP4K2, BTBD6, NDUFA12, STK35,
SERGEF, CENPU, MED12, ADORA2A, SMIM10, MMP24, SVBP, BRIX1, DNAJC7, TOP6BL, PRKX, D2HGDH, MIR3910-1, FAU, RPS6, FOXK1, RCN1, MLXIP, EEF1D, VSIR, SPIB, COLGALT2, MYG1, CASC2, IMPDH1,
MIR3150B, NANOS2, SKAP1, PNRC2, NXPH3, PPIL2, GNG12, DORIP1, METTL21A, CSGALNACT2, MFHAS1, LHX4, SYNC, RABGGTB, ITPKA, NBEA, BIN3, DSN1, DRC8, MIR4761, GALNT6, SLC35A5, PPM1B, ADSS1, PHLDA1
